abnormal muller cell morphology
Mus musculus (genes given as human orthologs), Harmonizome dataset MPO Gene-Phenotype Associations

any structural anomaly of the elongated neuroglial cells that traverse all the layers of the retina and that act as supporting elements (Mammalian Phenotype Ontology, MP_0005547)

Link: http://www.informatics.jax.org/searches/Phat.cgi?id=MP:0005547
Set type: phenotype
Association: gene-phenotype associations from phenotyping studies of knockout mice
Measurement: association by various assays depending on phenotype

Genes (14):
ADRB2, AIPL1, ATOH7, CBS, CDKN1B, CRB1, DMD, GPR34, HES5, LAMA1, LAMB2, NEUROD1, PDE6B, PRPH2
